Organism: Homo sapiens
Source: Enrichr library ARCHS4 TFs Coexp
Set type: genes whose expression correlates most with the named gene across public RNA-seq samples
Resource: http://amp.pharm.mssm.edu/archs4

Genes (299):
FZD3, BNIP3, GNAI1, CCNJ, AC069282.6, MACROH2A2, UFSP2, HDAC2, HMGCR, C17orf100, EIF4A2P3, ST6GALNAC5, AC098831.4, OSGEP, DLX2, BOC, ENOSF1, TTBK2, TRIM4, RP11-460N20.7, ZNF839P1, ABITRAM, BBS4, HDAC9, RP11-381E24.1,
RP11-79D8.2, RIMKLB, RBBP4P4, ENDOV, PGAM1P5, TPGS2, CDRT15P1, RFX3, RP11-134K13.2, SLC26A5, HMBOX1, POGLUT2, RNF2, TMEM218, LRRC37A13P, RNF182, AC090774.2, ZNF616, C8orf44, RP11-757C15.4, GLYATL1P2, BEND3, CTD-2194F4.2, EIF4A2P1, AC023271.1,
PSPHP1, NUDT4B, SRP9, TAF7, RPL35P3, PGAP4, DAMA-236L13.19, COL11A1, PRDX2P1, RP11-709A23.2, RIMKLBP1, SRP14, SNX4, ANKRD10, CLDN12, DDX11L8, RPL7, ZNF883, DNAJC19P6, AC006116.22, RP11-584P21.4, PAIP2, RP11-63P12.2, ZNF443, ZNF254,
CAMK1G, RPL7P39, SMARCE1P5, WSB1, CDRT15, HMGN3, LYPLA1P3, SORBS2, RP11-420K14.6, DLL1, ZNF141, MAGED1, GET1, CDKL2, TRDMT1, AC013410.1, ZNF730, TMLHE, C6orf62, HNRNPH2, DCDC1, FAM13C, SRI, PLCH1, RBMX,
TSPAN3, ZMYND12, GTF2H2B, PROM1, ODAD2P1, SNRNP40, RP11-215A19.2, TMEM184C, TRAV22, ACTR10, ENPP7P11, TTC5, BEND5, NREP, JKAMP, THA1P, TAS2R6P, CNN3, FANCL, GS1-257G1.1, ZWILCH, SANBR, RBBP4P1, RBMXP2, IL17RD,
MAGED2, LIG3, TMSB15A, ZNF728, RP11-1070B7.2, CALM2, CYP39A1, NUDT12, CCNG1, IQCH, GLYATL1P1, MCRIP2P1, INTS4P2, CTD-2179L22.1, STXBP4, ARL17B, EPCIP, AC005154.8, INTS4P1, NHS, PGK1, PIGF, ZIC3, FEZF1, VPS35L,
ZNF613, BBOF1, RO60, CTC-459F4.6, ZNF709, HMGN1P3, CARM1LP, YWHAQ, TAS2R5, RP11-578F21.2, INSIG2, TIGD4, HSPE1P27, TRO, RP11-1070A24.1, PRKRA, ERLEC1P1, GUCY2D, TSPAN6, PTPRG, PACRGL, SPRY1, CTA-331F8.1, CCNJP2, DDX11L16,
ZNF284, TBC1D15, TUBG2, RPL35P6, ZDHHC15, RP11-445J14.1, TIA1, RP11-106E7.1, SDHAF3, FDX1P1, SPAG16, TCF12, SMARCE1, TUBG1P, RP13-228J13.5, HNRNPA1P76, RP11-686D22.3, TMEM232, MTND4P32, NAA25, SRSF6, ZNF610, TLL2, MOXD1, SPDYE11,
RPL7AP65, ENO4, VN1R83P, RP11-556O9.3, MRPL45, GNAI3, TMEM128, RP11-17M15.2, ST13P6, ZIC4, INTU, ZNF22, SPMIP11, RP11-759F5.1, DERL2, CBR4, RP11-93K22.1, LHFPL6, OTX2, RP11-286H14.4, IFT81, ENAH, OGFOD1, HSDL1, C12orf71,
DNAJA1P3, CNBP, RBMXP4, KRT8P15, EFR3B, FAM219B, TRIM5, EIF2B4, PON2, RP11-365D9.1, HFE, RP11-420K10.1, DNAH6, ANO4, PIGN, ING4, CDH2, RIMKLBP2, RP11-231E6.3, SSBP2, VEZT, UBE2E3, CSRNP2, RP4-591B8.2, ULBP1,
ZNF93, ALG9, CXADR, ZNF140, C8orf34, RCN2, RPL7P11, UBE2V2, LCTL, GSTM5, RLIMP2, ASLP1, PIERCE2, RP11-597A11.4, R3HCC1L, SMU1, CIAO2AP2, C20orf96, ZNF514, VTA1, RPL31P3, FNBP1L, CTBP2P8, AC243734.1, PJA1,
TCTN2, ZNF268, ZNF84, BTF3P6, CASC3, LY6G6D, CBX5, EFNA5, GLT8D1, AC016582.2, SPDYE8, NUDT4P2, PCDHB2, HSPE1P9, EFHC1, RP11-452K12.6, HDHD2, OR2A1, SLIT2, SP8, DLK1, SDCBP, LIX1, ARMH4

Gene list: ZNF214 human tf ARCHS4 coexpression
